Organism: Xenopus laevis
Source: Gene Ontology annotations
Aspect: cellular component
Evidence codes: ISS sequence or structural similarity

Genes annotated directly (1):
- tdrd7.L (tudor domain containing 7 L homeolog): located in, ISS

Further genes annotated to more specific terms (272):
rbpms.S, maml3.S, eif4enif1.L, pan3.S, arl6ip4.L, abitram.S, lsm1.L, spop.S, atoh8.L, ccnl2.S, pan3.L, maml2.S, ogg1.L, eif4e2.L, ythdf1.S, ccnl2.L, tdrd3.S, sgo1.L, ppih.L, pqbp1.L, mecom.S, hmbox1.L, cpsf6.S, nxf1.L, dyrk1a.S,
dhx9.L, casc3.S, thoc5.L, tial1.S, smu1.L, rnps1.S, zc3h14.S, lsm14a.S, trim71.S, zar1l.L, cdk12.S, ddx46.L, exd1.L, zar1.L, fam76b.S, hnrnpu.L, tia1.L, sf3b1.S, prpf40a.S, ylpm1.L, srsf5a.L, maml2.L, cdk13.L, rbm11.L, msl1.S,
atoh8.S, tgs1.L, prpf40a.L, cdc5l.L, sf3a1.S, spop.L, dyrk1a.2.L, cdk12.L, ago4.L, cnot3.L, zar1l.S, ago1.L, inppl1a.L, lsm1.S, edc4.L, ppp1ca.L, pnrc2.S, alkbh5.L, srsf10.L, fmr1.L, snrnp70.S, srsf6.L, sumo1.S, setd1a.L, ago2.L,
tdrd5.L, ppp1r8.S, vrk1.L, nono.L, csde1.S, sf3a1.L, rbm8a.S, maml1.L, vcp.S, eif3b.S, sart3.L, ddx6.S, sumo1.L, fto.L, smu1.S, eif2s1.S, prpf40b.L, setd1a.S, rnf34.L, pum2.S, meox2.L, ddx3x.S, g3bp1.S, prpf40b.S, srp54.L,
btbd2.L, mtrex.S, pnrc2.L, thoc5.S, ddx1.L, ago3.L, zar1.S, g3bp2.L, ddx25.L, ctr9.S, rnps1.L, shfl.L, fxr1.L, magoh.L, smndc1.S, casc3.L, thoc7.S, stau1.S, pnn.L, cirbp.L, patl1.L, ddx4.L, ogfod1.L, srsf1.L, slu7.L,
lin28a.S, zar1l2.L, dkc1.L, ddx6.L, snrnp70.L, ythdf1.L, eif4enif1.S, cnot9.L, csnk1a1.L, sfpq.S, ccnl1.L, pias3.L, g3bp1.L, mcrip1.L, dis3l2.L, ccnl1.S, wtap.L, ago2.S, prpf4.L, edc3.L, ythdf3.S, prpf6.L, g3bp2.S, rbm15b.S, dhx36.S,
srsf5a.S, setd1b.L, wt1.L, lin28a.L, shfl.S, pkp1.S, rbm15b.L, pkp1.L, srsf10.S, zpr1.L, alyref.L, tial1.L, dcp2.L, habp4.S, dis3l2.S, rnf34.S, rbm8a.L, pias1.L, dhx36.L, ppp1cc.S, pnn.S, glis2.L, setd1b.S, pum1.L, gtf2h2.S,
hnrnpu.S, wrap53.L, pias1.S, cnot3.S, eif2s1.L, mcrip1.S, mex3b.S, sarnp.L, prpf6.S, ppp1cc.L, pin1.L, vrk1.S, eif4e1b.S, ascc3.L, cwc22.S, edc4.S, rbpms2.S, cdc5l.S, srp54.S, smn1.L, sympk.S, lsm14a.L, sf3b1.L, eif4e2.S, scnm1.L,
fxr1.S, upf1.L, pin1.S, dcp2.S, dazap2.L, zc3h14.L, csde1.L, sfpq.L, mov10.L, pum2.L, smn1.S, rbpms.L, XB5951253.L, dgkq.S, dazap2.S, toe1.L, toe1.S, edc3.S, nudt21.L, mtrex.L, pqbp1.S, znf830.S, zar1l2.S, ythdf2.L, prpf18.L,
mcrip2.L, btbd2.S, pum1.S, fmr1.S, pias2.L, glis2.S, ybx1.L, ak6.S, srsf6.S, wt1.S, upf1.S, eif3b.L, cbll1.L, rbpms2.L, fyttd1.S, arglu1.S, frg1.L, ctr9.L, zfp36.L, habp4.L, cbll1.S, ythdf2.S, trim71.L, ppp1r8.L, psme4.L,
rc3h1.S, pias2.S, thoc3.L, ak6.L, mcrip2.S, tgs1.S, patl2.L, crnkl1.S, sarnp.S, rc3h1.L, npat.S, msl1.L, nxf1.S, stau1.L, pgat.L, cpsf6.L, dyrk1a.L, prpf31.S, hmbox1.S, prpf31.L, ythdf3.L, rchy1.L

GO term: ribonucleoprotein granule
A non-membranous macromolecular complex containing proteins and translationally silenced mRNAs. RNA granules contain proteins that control the localization, stability, and translation of their RNA cargo. Different types of RNA granules (RGs) exist, depending on the cell type and cellular conditions.
Identifier: GO:0035770
Synonyms: mRNP granule; RNP granule
Parent terms: is a intracellular membraneless organelle; is a supramolecular complex
Child terms with annotated genes: cytoplasmic ribonucleoprotein granule (114); nuclear ribonucleoprotein granule (170)
